microRNA set: FKBP14
Species: Homo sapiens
Database: miEAA, miRTarBase mature

microRNAs (103):
hsa-miR-4755-3p, hsa-miR-512-3p, hsa-miR-3142, hsa-miR-7151-3p, hsa-miR-93-5p, hsa-miR-7158-3p, hsa-miR-3116, hsa-miR-4635, hsa-miR-329-3p, hsa-miR-1277-5p, hsa-miR-3155a, hsa-miR-302e, hsa-miR-203b-3p, hsa-miR-4789-5p, hsa-miR-3177-5p, hsa-miR-20a-5p, hsa-miR-519d-3p, hsa-miR-302c-3p, hsa-miR-32-5p, hsa-miR-106b-5p, hsa-miR-6131, hsa-miR-124-3p, hsa-miR-3155b, hsa-miR-20b-5p, hsa-miR-302b-3p,
hsa-miR-526b-3p, hsa-miR-373-3p, hsa-miR-629-3p, hsa-miR-302d-3p, hsa-miR-5571-5p, hsa-miR-144-3p, hsa-miR-17-5p, hsa-miR-372-3p, hsa-miR-5579-5p, hsa-miR-4262, hsa-miR-603, hsa-miR-520g-3p, hsa-miR-5011-5p, hsa-miR-8485, hsa-miR-484, hsa-miR-335-5p, hsa-miR-181a-5p, hsa-miR-4280, hsa-miR-302a-3p, hsa-miR-577, hsa-miR-4438, hsa-miR-6747-3p, hsa-miR-520c-3p, hsa-miR-181d-5p, hsa-miR-4722-3p,
hsa-miR-6819-3p, hsa-miR-3605-3p, hsa-miR-4695-3p, hsa-miR-520b-3p, hsa-miR-4760-5p, hsa-miR-513b-3p, hsa-miR-199a-3p, hsa-miR-26b-5p, hsa-miR-1245b-5p, hsa-miR-4781-3p, hsa-miR-106a-5p, hsa-miR-142-3p, hsa-miR-6727-3p, hsa-miR-8061, hsa-miR-548e-5p, hsa-miR-411-5p, hsa-miR-520h, hsa-miR-6801-5p, hsa-miR-6832-5p, hsa-miR-1976, hsa-let-7a-2-3p, hsa-miR-181c-5p, hsa-miR-520e-3p, hsa-miR-6504-3p, hsa-miR-676-3p,
hsa-miR-296-3p, hsa-miR-4279, hsa-miR-548s, hsa-miR-6872-3p, hsa-miR-513c-5p, hsa-miR-5587-5p, hsa-miR-520d-3p, hsa-miR-4275, hsa-miR-6877-3p, hsa-miR-92b-3p, hsa-miR-92a-3p, hsa-miR-3941, hsa-miR-3187-3p, hsa-miR-190a-3p, hsa-miR-4680-5p, hsa-miR-3129-5p, hsa-miR-4435, hsa-miR-5571-3p, hsa-miR-199b-3p, hsa-miR-8076, hsa-miR-362-3p, hsa-let-7g-3p, hsa-miR-588, hsa-miR-514b-5p, hsa-miR-520a-3p,
hsa-miR-661, hsa-miR-101-3p, hsa-miR-181b-5p
